Gene list: Pneumocystosis
Species: Homo sapiens
Database: Enrichr library Rare Diseases AutoRIF Gene Lists
Set type: genes associated with a disease
Resource: https://amp.pharm.mssm.edu/geneshot/

Genes (117):
ARC TTPA MAL CALCA GSC AGA TLR4 AHR MARS1 CXCR6 NMS TG MPO CD40 CD19 CD68 CD34 MTOR CRP POMC SCAP ACE KL CDA APCS
NUCLEOLIN ELL CXCL2 GCA PIP BCR CXCL10 CASP8 KY PTS MAK NAT2 CEL C2 KIT DHFR HP ICAM1 C3 CD28 TAT GATA2 BAD DDC BOLL
IL1RN G6PD MOS MARCO MSC REN FAS EPCAM POR TLR2 ADA CD14 ABO RHO IKBKB COQ9 ELN EGFR TST TNN FEV ITCH SRI BID SCT
GAN NOS2 TNF IL2RG ALB CAST POLE RAG1 PML IL17C CCR5 POLL CD40LG CA2 PTH LUM ERAS MUC1 RAG2 SLC46A1 MIP TLE5 SYK CCL2 CXCR3
DHPS GALE TUB CCR2 NODAL IL10 CD4 IDE NTM MOK HLA-B CIC GAL GPI RAN CXCR4 CD52
